Menstrual Spotting
Homo sapiens, Harmonizome dataset DisGeNET Gene-Phenotype Associations

Link: https://www.disgenet.org/browser/0/1/0/C0312414
Set type: phenotype
Association: gene-phenotype associations curated from genetic association studies
Measurement: genetic association by data aggregation from genome-wide association and other genetic association studies

Genes (26):
ADAMTS20, ALB, B3GLCT, BRCA1, BRD4, CAP1, EDNRB, GH1, HACD1, HSD11B1, IGF1, KIT, KITLG, LNPEP, MITF, NTRK1, PAX3, PTPN1, SDS, SERPINB6, SORBS1, SOX10, STAT5A, STING1, UBE3A,
WDHD1
